HIR complex
Drosophila melanogaster, Gene Ontology annotations

A protein complex proposed to be involved in replication-independent nucleosome assembly, by promoting histone deposition onto DNA. For example, in Saccharomyces, the complex contains Hir1p, Hir2p, Hir3p, and Hpc2p.

Identifier: GO:0000417
Synonyms: HIRA complex
Parent terms: is a protein-containing complex
Aspect: cellular component
Evidence codes: IBA biological aspect of ancestor

Genes annotated directly (1):
- Hira (hira): part of, IBA
